Organism: Staphylococcus aureus USA300
Source: iModulonDB, dataset staph_precise165
Method: independent component analysis of an RNA expression compendium
Expression variance explained: 0.10%

Member genes:
- USA300HOU_RS00280: hypothetical protein
- USA300HOU_RS15710
- USA300HOU_RS05370: hypothetical protein
- USA300HOU_RS07915: hypothetical protein
- USA300HOU_RS08065: hypothetical protein
- USA300HOU_RS09220: hypothetical protein
- USA300HOU_RS09375: hypothetical protein
- USA300HOU_RS11920: hypothetical protein
- USA300HOU_RS12200: hypothetical protein

iModulon: SG_8 iModulon
Function: Single gene
Category: single_gene
